Intracellular trafficking proteins involved in CMT neuropathy
Homo sapiens, Harmonizome dataset WikiPathways Pathways 2024

Link: https://www.wikipathways.org/pathways/WP4856.html
Set type: pathway
Association: protein-pathway associations from curated pathways
Measurement: association by literature curation

Genes (27):
DNM2, EGR2, FGD4, FIG4, GDAP1, HSPB1, HSPB8, KIF1B, LITAF, LRSAM1, MFN2, MPZ, MTMR2, NDRG1, NEFL, PMP22, RAB11A, RAB11B, RAB25, RAB3A, RAB3B, RAB4A, RAB4B, RAB7A, RABAC1,
SBF2, SH3TC2
